GO0044117 growth of symbiont in host
Homo sapiens, miEAA, miRWalk GO mature

microRNAs (2):
hsa-miR-335-5p, hsa-miR-16-5p
